Gene set: POU2F2
Species: Homo sapiens
Database: Enrichr library Enrichr Submissions TF-Gene Coocurrence
Set type: genes that most often occur with a transcription factor in gene lists submitted by users
Resource: http://amp.pharm.mssm.edu/Enrichr

Genes (299):
ITGB7, IL6, IFITM3, CD274, TRAF3, SMAD3, NFKBIZ, PRG2, HMOX1, SERPINB8, THBS1, BASP1, TYROBP, CDKN1A, NR4A1, GDF15, LAPTM5, MMP9, NLRP3, MEF2C, EBI3, BACH2, KLF4, ALOX5AP, CD40,
JUN, CD82, UNC93B1, HHAT, CIITA, CD14, SLAMF7, RAC2, TGFB1, ARHGAP25, FCER1G, RGS2, TGM2, SAMSN1, TXNIP, LYN, CYBB, HCK, SERPINE1, PLEK, PRDM1, PAX5, IRF4, IL10RA, ZC3H12A,
IRF8, IFIT2, BHLHE40, FOSL2, BATF, HDAC9, HOOK2, RASSF4, SLC2A3, AMPD3, TRAF1, NFATC1, JUNB, PTGS2, ZFP36L1, SYK, FMNL1, RCSD1, FGD2, CYRIA, C1QA, GATA3, C3, INPP5D, FERMT3,
SPP1, OAS2, APOE, CD22, CCND1, LCP1, RARA, CTSH, ITGAM, GAS7, ADCY7, ARHGAP45, TINAGL1, NRP1, CXCL1, MAFB, CD72, CD79B, NFKB2, BTK, RGS16, MPEG1, PIK3CD, SLC15A3, CEBPB,
ARHGAP30, PTPRE, DUSP1, LSP1, PDPK1, PDE2A, NCKAP1L, COL1A1, EGR2, CD44, CXCR4, PLAC8, CASP1, LTB, IRS2, CXCL2, ADAM19, CACNA1A, VAV1, PRKCB, BCL11A, ADAM8, IL1B, ARID3A, ETS1,
DPYSL2, IKZF1, VCAN, PLCG2, FOSB, RUNX3, AIF1, DUSP2, CTSC, SRGN, CSTB, CXCL10, CD53, SELPLG, MT2A, LIMD2, SMIM29, LIF, BIRC3, DUSP6, CYTH4, CD48, CD84, SELL, RASSF2,
NCOA3, RUNX1, MYO1G, TNF, MYC, RELB, LCP2, MX1, BCL3, VIM, NFKBIA, SLA, RFTN1, NFKB1, KIF21B, CD68, SOCS3, CX3CR1, BLNK, CD74, LMO2, CSF1R, PKN1, SPI1, IFIT3,
TNFAIP2, IL7R, PLAU, PLD4, ITGB2, KLF2, AHNAK, RIPOR2, RASGRP1, RASGRP2, NCF4, CD83, ITGAL, SEMA7A, IRAG2, IL16, IL21R, CCL2, ATP2A3, NAPSA, PLAUR, DLC1, MYO1F, BMF, PTAFR,
KLF6, FYB1, ICAM1, ITGAX, ITGA4, CCR7, LFNG, CD86, PTPN6, ARHGDIB, NCF1, PTP4A3, ANXA2, PIM1, BTG1, PREX1, AURKB, TGFBI, HCLS1, PXDN, ARL4C, IL2RG, RORA, IER3, ISG20,
CD37, COTL1, APBB1IP, LGALS3, RGS10, ST8SIA4, ABCA1, CD52, TCF4, IRF5, LY86, CELSR1, BTG2, EFNA2, FGR, CSF2RB, HIVEP3, LAT2, DDR2, HOOK3, ZEB2, GADD45B, NCF2, CTSS, AXL,
MAFF, IRF7, ID3, PMAIP1, EGR1, ZFP36, FOXP1, THEMIS2, PIK3AP1, NDRG1, HVCN1, CCND2, TLR2, GBP2, DDIT4, EPSTI1, CORO1A, STAT1, DUSP5, C3AR1, JAK3, BCL6, NT5E, CD180, CMKLR1,
IRF1, NFATC2, AKNA, LRIG1, TNFAIP3, MAF, EBF1, CCL5, LPXN, KCTD12, PTPRC, C1QB, LEF1, STAT4, VEGFA, ITM2C, DOCK2, CEBPD, CSF3R, FOS, TNFRSF1B, SGK1, ATF3, CSF1
